Gene list: regulation of chondrocyte differentiation
Species: Homo sapiens
Database: Harmonizome dataset GO Biological Process Annotations 2015
Description: Any process that modulates the frequency, rate or extent of chondrocyte differentiation. (Gene Ontology, GO_0032330)
Link: http://amigo.geneontology.org/amigo/term/GO:0032330
Set type: biological process

Genes (42):
HOXA11, GREM1, SHOX2, SMAD3, ADAMTS12, RUNX2, SCIN, ACVRL1, GDF5, GLI2, LNPK, BMP6, PTHLH, TGFBR1, TRPS1, POR, WNT9A, CCN2, CTNNB1, BMP4, SIX2, MAF, SOX5, ZBTB16, AXIN2,
FGF18, RELA, PKDCC, IHH, GLG1, LOXL2, LTBP3, EFEMP1, RARB, HOXD11, SOX6, GLI3, ADAMTS7, NKX3-2, RARG, SOX9, SNAI2
